Relations of Homo sapiens C2orf50 in curated interaction databases, through Pathway Commons

C2orf50 interacts with CFTR (IntAct) [PMID 35156780]; GSTA4 (IntAct/BioGRID) [PMID 25416956, 32296183]; HYCC1 (BioGRID) [PMID 33961781]; HYCC2 (BioGRID) [PMID 33961781]; NRBP1 (IntAct/BioGRID) [PMID 32296183]; PI4KA (BioGRID) [PMID 33961781]; SPP1 (BioGRID) [PMID 22779921]; TTC7B (BioGRID) [PMID 33961781]; TXN2 (BioGRID) [PMID 33961781]; UNC119B (BioGRID) [PMID 33961781]; ZYG11B (BioGRID) [PMID 33961781].